Organism: Mus musculus
Source: miEAA, miRTarBase mature

microRNAs (1):
mmu-miR-15a-5p

microRNA set: Ankrd13b
